Gene set: PARP12
Species: Homo sapiens
Database: Harmonizome dataset Pathway Commons Protein-Protein Interactions
Description: poly (ADP-ribose) polymerase family, member 12.  (NCBI Entrez Gene Database, 64761)
Link: http://www.ncbi.nlm.nih.gov/gene/64761
Set type: interacting protein
Association: protein-protein associations from low-throughput or high-throughput protein-protein interaction data
Measurement: association by data aggregation

Genes (201):
IDI2, SERPINF1, CBX2, HSF4, GTF2I, ELAVL1, FLNB, SQSTM1, PANX3, FAM120C, NPM1, RNF213, PCDH9, ZSCAN12, ASS1, SPTBN1, MAP2K6, POU2F3, RSBN1, H4C6, TAGLN, H2BC21, SAE1, ALDH18A1, RBAK,
ZMYND8, ADARB2, EPHB6, DHX30, UTP6, TBL1XR1, AGR2, SPTLC2, NDRG1, RPA1, DCAF6, SUMO1, PARP1, DIS3L2, DROSHA, RAD23B, ELF1, CSNK2B, COPA, MYL6, SLC25A23, ZNF687, NCF4, LGALS4, TRIM23,
DDX47, CHD2, CCDC158, APRT, TRAF3IP3, CAPN5, LPAR4, KDM2A, H2AC4, STAP2, DDX6, DNAH9, OSBPL1A, SENP7, ZNF174, MAPK8IP3, CBX4, MLH1, WNK4, HELZ2, CHD8, PLPP2, ARID5B, EIF4ENIF1, ZNF443,
ZER1, ANXA6, CUTA, VAMP8, TPRG1L, MED23, ACER3, WNT16, HDAC5, ARAF, SPEN, ALDOA, WDR35, RPA3, ZNF317, ZNF768, PTPRH, FCGBP, SEC61A1, SIN3A, CENPV, RREB1, HDAC4, DES, AIFM1,
PLPP3, FLNC, ALPP, BMI1, ERCC5, TRANK1, EHMT1, LPAR2, EXOC3, ACTG1, ZMYND11, CTSB, LSM1, ANXA2, RRBP1, RNF2, MUC2, ABHD16A, BCKDK, NKRF, SELENBP1, TRIB3, ZKSCAN7, INO80B, CSNK2A1,
NONO, H2BC7, SMO, CENPE, CKAP4, ZNF362, CLIC1, OLA1, RPS5, NCOR2, E2F3, BCL11A, BEND3, CAB39L, CSNK2A2, CKB, PTGDS, PSME3, TXN2, HNF1A, IGKC, ZNF462, ARHGAP35, STOM, GSTP1,
SART1, ELP6, CACNA1A, TMSB4X, EIF2A, EIF2AK3, CSMD1, WDR33, KMT2B, ARID1A, FBXO32, KDM3A, ANKRD26, ABCC3, UBC, MYCBP2, EBF1, RANGAP1, RPS16, ACO2, ARNT2, PARVA, RPS2, KIF13B, IL20RA,
PPP1R10, NDFIP2, NDUFS8, EEF1G, TNFRSF8, ZNF592, ZNF106, NT5C3B, PTP4A2, EEF2, ATF7, SPTAN1, OGT, RPA2, BCL6, VPS51, MTMR6, YY1, PMS2, HDAC9, PPARGC1A, GABARAP, RAPGEFL1, ACTG2, PHC2,
HSD17B3
